GO term: mRNA splicing, via spliceosome
Species: Gallus gallus
Database: Gene Ontology annotations
Description: The joining together of exons from one or more primary transcripts of messenger RNA (mRNA) and the excision of intron sequences, via a spliceosomal mechanism, so that mRNA consisting only of the joined exons is produced.
Identifier: GO:0000398
Synonyms: nuclear mRNA splicing, via spliceosome
Parent terms: is a RNA splicing, via transesterification reactions with bulged adenosine as nucleophile; is a mRNA processing
Child terms with annotated genes: spliceosomal complex assembly (37); mRNA trans splicing, via spliceosome (1); alternative mRNA splicing, via spliceosome (17); spliceosomal snRNP assembly (29); spliceosomal complex disassembly (2); spliceosomal conformational changes to generate catalytic conformation (3); mRNA cis splicing, via spliceosome (28); spliceosome-depend formation of circular RNA (3)
Aspect: biological process
Evidence codes: IBA biological aspect of ancestor; IEA electronic annotation; ISS sequence or structural similarity

Genes annotated directly (7):
- BUD13 (BUD13 homolog): involved in, IBA; IEA; ISS
- EFTUD2 (elongation factor Tu GTP binding domain containing 2): involved in, IBA; IEA; ISS
- EIF4A3 (eukaryotic translation initiation factor 4A3): involved in, ISS; IBA
- METTL14 (methyltransferase like 14): involved in, ISS
- MFAP1 (microfibrillar associated protein 1): involved in, ISS; IBA; IEA
- PRPF3 (pre-mRNA processing factor 3): involved in, IEA; IBA; ISS
- SNRPN (small nuclear ribonucleoprotein polypeptide N): involved in, ISS; IBA; IEA

Genes annotated directly: involved in, IEA; IBA (19):
CRNKL1, SF3B5, ZRSR2, RAB33A, GPKOW, CDC5L, DDX41, LSM6, PHF5A, SNRPA1, PLRG1, CDC40, U2AF1, SNRPGP15, PRPF19, DHX8, PRPF6, SNRPF, ZMAT2

Genes annotated directly: involved in, IBA (25):
CTNNBL1, NCL, DBR1, A0A8V0YUS2, RBMXL1, LSM5, RBM6, C9orf78, YTHDC1, RNF113B, RNPS1, RBM41, RBM10, RNPC3, A0A8V0XD43, SNRNP35, PRPF40A, LOC121108097, LOC121112994, HNRNPA3, DHX40, HNRNPA1, LSM3, LOC422214, METTL16

Genes annotated directly: involved in, IBA; IEA (15):
BUD31, CASC3, CWC25, CWF19L2, DDX46, PPIL1, PRPF38A, PRPF38B, SART3, SF3B3, SF3B4, SNIP1, SNRPB2, TRA2A, TRA2B

Genes annotated directly: involved in, IEA (87):
A0A8V0X1H8 A0A8V0X8W5 A0A8V0X9V7 A0A8V0XSS0 A0A8V0XSV3 A0A8V0XSV8 A0A8V0XT48 A0A8V0XTI2 A0A8V0XTN3 A0A8V0XTQ2 A0A8V0XUF3 A0A8V0XUJ3 A0A8V0XUT2 A0A8V0XX46 A0A8V0XXZ9 A0A8V0XYA7 A0A8V0XYH9 A0A8V0XYQ4 A0A8V0XZ70 A0A8V0XZ90 A0A8V0XZ92 A0A8V0XZB1 A0A8V0XZC8 A0A8V0XZG3 A0A8V0XZU9
A0A8V0Y036 A0A8V0Y0B1 A0A8V0Y0Q4 A0A8V0Y0W1 A0A8V0Y1R2 A0A8V0Y231 A0A8V0Y249 A0A8V0Y2T6 A0A8V0Y2U6 A0A8V0Y2Y5 A0A8V0Y399 A0A8V0Y3C2 A0A8V0Y3D2 A0A8V0Y3P0 A0A8V0Y3P4 A0A8V0Y5E7 A0A8V0Y5T9 A0A8V0Y6I6 A0A8V0Y6P7 A0A8V0Y7K1 A0A8V0Y7Q6 AQR BCAS2 CACTIN CCDC84
CCDC94 CFAP410 CWC15 DGCR14 DHX38 HTATSF1 ISY1 LSM4 LSM8 METTL3 NHP2 PAXBP1 PPIE PRPF4 PRPF8 RBM14 RBM17 RSRC1 SF3A1 SF3A2 SF3A3 SF3B1 SF3B6 SLU7 SNRNP200
SNRNP25 SNRPC SNRPD2 SNW1 SRSF10 STRAP SYF2 TFIP11 TXNL4A USP39 USP49 ZCRB1

Genes annotated directly: involved in, IEA; ISS (4):
- CWC22 (CWC22 spliceosome associated protein homolog)
- SMU1 (DNA replication regulator and spliceosomal factor)
- SNRPE (small nuclear ribonucleoprotein polypeptide E)
- WBP4 (WW domain binding protein 4)

Further genes annotated to more specific terms (57):
HNRNPUL1, QKI, SRSF1, GEMIN2, DDX5, GEMIN8, SNRPD1, SFSWAP, SRPK1, NCBP2, CELF4, LOC112530002, SFPQ, CELF6, PRMT5, SRSF6, RSRP1, COIL, KHDC4, GEMIN7, CELF2, SRPK2, PRMT7, HNRNPM, TSSC4,
LUC7L, RBM22, CELF5, ZC3H14, AAR2, SCAF11, SNRPD3, USP4, DDX17, FAM179B, CLNS1A, LUC7L3, LOC121107541, CDK13, GEMIN4, SDE2, GEMIN5, PRPF4B, CELF1, CELF3, PSIP1, DDX20, A0A8V0XAG1, DDX42, DNAJC17,
SLIRP, RBM20, DCPS, HNRNPU, LUC7L2, BCLAF3, SETX
